GO term: SH2 domain binding
Species: Sus scrofa
Database: Gene Ontology annotations
Description: Binding to a SH2 domain (Src homology 2) of a protein, a protein domain of about 100 amino-acid residues and belonging to the alpha + beta domain class.
Identifier: GO:0042169
Parent terms: is a protein domain specific binding
Aspect: molecular function
Evidence codes: IEA electronic annotation; ISS sequence or structural similarity

Genes annotated directly (1):
- RACK1 (receptor for activated C kinase 1): enables, ISS; IEA

Genes annotated directly: enables, IEA (25):
- ABL1 (ABL proto-oncogene 1, non-receptor tyrosine kinase)
- AFAP1L2 (actin filament associated protein 1 like 2)
- ARHGAP5 (Rho GTPase activating protein 5)
- BLNK (B cell linker)
- CCDC88A (coiled-coil domain containing 88A)
- CRK (CRK proto-oncogene, adaptor protein)
- CTR9 (CTR9 homolog, Paf1/RNA polymerase II complex component)
- DLC1 (DLC1 Rho GTPase activating protein)
- INPPL1 (inositol polyphosphate phosphatase like 1)
- JAK2 (Janus kinase 2)
- LAT2 (linker for activation of T cells family member 2)
- LAX1 (lymphocyte transmembrane adaptor 1)
- LCK (LCK proto-oncogene, Src family tyrosine kinase)
- NLK (nemo like kinase)
- NUP62 (nucleoporin 62)
- PAG1 (phosphoprotein membrane anchor with glycosphingolipid microdomains 1)
- PTPN6 (protein tyrosine phosphatase non-receptor type 6)
- SH2B2 (SH2B adaptor protein 2)
- SKAP1 (src kinase associated phosphoprotein 1)
- SLAMF1 (signaling lymphocytic activation molecule family member 1)
- SQSTM1 (sequestosome 1)
- SRC (SRC proto-oncogene, non-receptor tyrosine kinase)
- SYK (spleen associated tyrosine kinase)
- SYNGR3 (synaptogyrin 3)
- SYP (synaptophysin)
